NAC058 binding targets (part 1 of 2)
Arabidopsis thaliana, Plant Cistrome DAP-seq (O'Malley et al. 2016)

Family: NAC
Product: NAC domain containing protein 58
GEO sample: GSM1925558
Assay: DAP-seq on native, methylated leaf genomic DNA
Peaks: 13243
Target rule: peak summit from 1,000 bp upstream to 200 bp downstream of the gene start

Genes with a peak near their start (4354):
3BETAHSD/D1, 5-FCL, A/N-InvA, A/N-InvB, A7, AAC3, AACT1, AAE13, AAE15, AAE7, AAP3, AARE, AATP1, ABA2, ABAP1, ABC4, ABCA11, ABCA12, ABCA3, ABCA6, ABCA7, ABCA8, ABCB12, ABCB17, ABCB3,
ABCC1, ABCC10, ABCC13, ABCC15, ABCC5, ABCF2, ABCG13, ABCG19, ABCG2, ABCG20, ABCG23, ABCG26, ABCG35, ABCG5, ABCI1, ABCI16, ABCI19, ABCI9, ABI2, ABI5, ACAT2, ACBP2, ACD1, ACHT3, ACR3,
ACR8, ACS, ACS2, ACS8, ACT12, ACT9, ACX2, ACYB-2, ADF11, ADF5, ADR1, AFR, AGC1.5, AGD8, AGL101, AGL103, AGL51, AGL55, AGL56, AGL6, AGL71, AGL72, AGL8, AGL80, AGL83,
AGL86, AGL97, AGO3, AGO6, AGO7, AGP12, AGP13, AGP23, AGP3, AGT3, AHL1, AIG1, AIP3, AIRP1, AIRP2, AKR4C8, AL7, ALA2, ALA3, ALD1, ALDH3H1, ALG10, ALPHA DOX2, ALS3, AMS,
AMY1, AN, ANAC087, ANNAT1, ANNAT4, ANX2, AO1, AO4, AOC1, AOX1A, AOX1B, AOX1C, AOX2, APA1, APC1, APG5, APG8A, APK2A, APO1, APX3, APX5, APY1, ARA12, ARA7, ARAC5,
ARF16, ARFA1D, ARI10, ARI12, ARI16, ARI9, ARO1, ARO3, ARP2, ARPC1A, ARPC3, ARR6, ASD1, ASD2, ASG2, ASG3, ASG5, ASHH4, ASHR2, ASL1, ASN3, ASY2, AT1G01150, AT1G01170, AT1G01180,
AT1G01305, AT1G01320, AT1G01350, AT1G01390, AT1G01400, AT1G01453, AT1G01630, AT1G01890, AT1G02470, AT1G02540, AT1G02550, AT1G02570, AT1G02575, AT1G02660, AT1G02670, AT1G02760, AT1G02952, AT1G03220, AT1G03250, AT1G03365, AT1G03510, AT1G03610, AT1G03620, AT1G03660, AT1G03670,
AT1G03720, AT1G03740, AT1G03960, AT1G03990, AT1G04320, AT1G04330, AT1G04340, AT1G04380, AT1G04420, AT1G04500, AT1G04501, AT1G04800, AT1G04810, AT1G04910, AT1G04960, AT1G04970, AT1G04990, AT1G05070, AT1G05080, AT1G05240, AT1G05270, AT1G05330, AT1G05340, AT1G05450, AT1G05510,
AT1G05562, AT1G05615, AT1G05670, AT1G05700, AT1G05990, AT1G06070, AT1G06148, AT1G06265, AT1G06645, AT1G06923, AT1G07040, AT1G07080, AT1G07120, AT1G07190, AT1G07400, AT1G07450, AT1G07460, AT1G07615, AT1G07728, AT1G07760, AT1G07795, AT1G07870, AT1G08040, AT1G08125, AT1G08340,
AT1G08410, AT1G08610, AT1G08790, AT1G09170, AT1G09176, AT1G09230, AT1G09310, AT1G09390, AT1G09400, AT1G09410, AT1G09500, AT1G09520, AT1G09870, AT1G09880, AT1G09935, AT1G10050, AT1G10090, AT1G10095, AT1G10190, AT1G10300, AT1G10340, AT1G10440, AT1G10490, AT1G10580, AT1G10610,
AT1G10800, AT1G10810, AT1G11030, AT1G11040, AT1G11050, AT1G11100, AT1G11110, AT1G11240, AT1G11370, AT1G11510, AT1G11520, AT1G11572, AT1G11630, AT1G11640, AT1G11684, AT1G11860, AT1G11915, AT1G11920, AT1G11960, AT1G11970, AT1G12451, AT1G12460, AT1G12510, AT1G12650, AT1G12850,
AT1G12855, AT1G12960, AT1G12990, AT1G13160, AT1G13200, AT1G13520, AT1G13640, AT1G13760, AT1G13920, AT1G14205, AT1G14250, AT1G14270, AT1G14310, AT1G14549, AT1G14550, AT1G14560, AT1G14730, AT1G14755, AT1G14780, AT1G14940, AT1G15150, AT1G15175, AT1G15180, AT1G15450, AT1G15470,
AT1G15590, AT1G15680, AT1G15800, AT1G15810, AT1G15860, AT1G15920, AT1G15970, AT1G16025, AT1G16225, AT1G16310, AT1G16445, AT1G16489, AT1G16560, AT1G16770, AT1G16790, AT1G16905, AT1G17030, AT1G17160, AT1G17430, AT1G17620, AT1G17790, AT1G17850, AT1G17860, AT1G17910, AT1G18060,
AT1G18470, AT1G18486, AT1G18490, AT1G18960, AT1G18980, AT1G19010, AT1G19020, AT1G19130, AT1G19170, AT1G19310, AT1G19320, AT1G19330, AT1G19340, AT1G19390, AT1G19490, AT1G19620, AT1G19690, AT1G19715, AT1G20100, AT1G20110, AT1G20120, AT1G20130, AT1G20170, AT1G20180, AT1G20220,
AT1G20225, AT1G20240, AT1G20410, AT1G20460, AT1G20520, AT1G20530, AT1G20820, AT1G20920, AT1G20990, AT1G21050, AT1G21140, AT1G21340, AT1G21350, AT1G21400, AT1G21470, AT1G21475, AT1G21480, AT1G21500, AT1G21528, AT1G21529, AT1G21580, AT1G21660, AT1G21695, AT1G21925, AT1G21975,
AT1G21990, AT1G22067, AT1G22080, AT1G22170, AT1G22410, AT1G22430, AT1G22470, AT1G22660, AT1G22680, AT1G22690, AT1G22885, AT1G22930, AT1G23040, AT1G23052, AT1G23110, AT1G23120, AT1G23200, AT1G23250, AT1G23350, AT1G23510, AT1G23520, AT1G23530, AT1G23560, AT1G23640, AT1G23710,
AT1G23720, AT1G23810, AT1G23830, AT1G23840, AT1G23910, AT1G24062, AT1G24200, AT1G24210, AT1G24230, AT1G24250, AT1G24267, AT1G24420, AT1G24430, AT1G25400, AT1G25530, AT1G26190, AT1G26250, AT1G26320, AT1G26390, AT1G26400, AT1G26410, AT1G26420, AT1G26430, AT1G26550, AT1G26590,
AT1G26650, AT1G26720, AT1G26730, AT1G26797, AT1G26800, AT1G26916, AT1G26970, AT1G27000, AT1G27050, AT1G27090, AT1G27180, AT1G27260, AT1G27270, AT1G27300, AT1G27385, AT1G27580, AT1G27590, AT1G27690, AT1G27700, AT1G27990, AT1G28000, AT1G28040, AT1G28280, AT1G28281, AT1G28375,
AT1G28590, AT1G28650, AT1G28695, AT1G28700, AT1G29000, AT1G29020, AT1G29025, AT1G29100, AT1G29420, AT1G29465, AT1G29520, AT1G29570, AT1G29580, AT1G29640, AT1G29720, AT1G29760, AT1G29820, AT1G29880, AT1G30070, AT1G30130, AT1G30190, AT1G30320, AT1G30350, AT1G30440, AT1G30580,
AT1G30630, AT1G30640, AT1G30670, AT1G30750, AT1G30755, AT1G30757, AT1G30830, AT1G30910, AT1G31050, AT1G31080, AT1G31240, AT1G31370, AT1G31380, AT1G31390, AT1G31400, AT1G31520, AT1G31550, AT1G31670, AT1G31710, AT1G31720, AT1G31750, AT1G31780, AT1G31790, AT1G31950, AT1G32140,
AT1G32160, AT1G32190, AT1G32250, AT1G32470, AT1G32700, AT1G32860, AT1G32910, AT1G32920, AT1G33102, AT1G33500, AT1G33530, AT1G33640, AT1G33670, AT1G33710, AT1G33890, AT1G33925, AT1G34050, AT1G34060, AT1G34340, AT1G34420, AT1G34480, AT1G34490, AT1G34510, AT1G34570, AT1G34575,
AT1G34580, AT1G35255, AT1G35330, AT1G35350, AT1G35420, AT1G36070, AT1G36622, AT1G42980, AT1G43005, AT1G43010, AT1G43600, AT1G43610, AT1G43665, AT1G43666, AT1G44120, AT1G44180, AT1G45243, AT1G46840, AT1G46984, AT1G47280, AT1G47578, AT1G47680, AT1G47800, AT1G48400, AT1G48440,
AT1G48510, AT1G48953, AT1G48970, AT1G48990, AT1G49110, AT1G49280, AT1G49350, AT1G49390, AT1G49405, AT1G49520, AT1G49560, AT1G49610, AT1G49730, AT1G49740, AT1G49800, AT1G49870, AT1G49900, AT1G50070, AT1G50100, AT1G50110, AT1G50120, AT1G50180, AT1G50450, AT1G50470, AT1G50575,
AT1G50580, AT1G50630, AT1G50680, AT1G50690, AT1G50750, AT1G50870, AT1G50890, AT1G50930, AT1G50980, AT1G51030, AT1G51035, AT1G51120, AT1G51130, AT1G51650, AT1G51730, AT1G51840, AT1G51900, AT1G51970, AT1G52110, AT1G52343, AT1G52347, AT1G52430, AT1G52450, AT1G52460, AT1G52470,
AT1G52490, AT1G52550, AT1G52615, AT1G52618, AT1G52680, AT1G52780, AT1G52820, AT1G52825, AT1G52855, AT1G52870, AT1G52910, AT1G52930, AT1G53010, AT1G53100, AT1G53180, AT1G53200, AT1G53210, AT1G53260, AT1G53325, AT1G53360, AT1G53541, AT1G53542, AT1G53543, AT1G53550, AT1G53560,
AT1G53625, AT1G53640, AT1G53660, AT1G53705, AT1G53780, AT1G53785, AT1G53815, AT1G53820, AT1G53930, AT1G53980, AT1G54095, AT1G54220, AT1G54230, AT1G55040, AT1G55070, AT1G55090, AT1G55160, AT1G55210, AT1G55240, AT1G55280, AT1G55450, AT1G55460, AT1G55530, AT1G55590, AT1G55615,
AT1G55660, AT1G55680, AT1G55690, AT1G55760, AT1G55805, AT1G55830, AT1G55840, AT1G55930, AT1G56020, AT1G56045, AT1G56150, AT1G56380, AT1G56400, AT1G56540, AT1G56670, AT1G57565, AT1G57720, AT1G57770, AT1G58007, AT1G58037, AT1G58120, AT1G58122, AT1G58170, AT1G58225, AT1G58230,
AT1G59630, AT1G59725, AT1G59790, AT1G60080, AT1G60240, AT1G60380, AT1G60505, AT1G60680, AT1G60750, AT1G61095, AT1G61360, AT1G61400, AT1G61420, AT1G61440, AT1G61450, AT1G61470, AT1G61610, AT1G61688, AT1G61760, AT1G61880, AT1G62130, AT1G62170, AT1G62190, AT1G62420, AT1G62520,
AT1G62690, AT1G62820, AT1G62886, AT1G62981, AT1G63010, AT1G63100, AT1G63110, AT1G63340, AT1G63530, AT1G63560, AT1G63950, AT1G64010, AT1G64020, AT1G64107, AT1G64235, AT1G64320, AT1G64380, AT1G64385, AT1G64460, AT1G64563, AT1G64600, AT1G64610, AT1G64680, AT1G64800, AT1G64910,
AT1G64920, AT1G65000, AT1G65110, AT1G65120, AT1G65130, AT1G65140, AT1G65150, AT1G65160, AT1G65170, AT1G65342, AT1G65570, AT1G65710, AT1G65780, AT1G66100, AT1G66130, AT1G66290, AT1G66345, AT1G66430, AT1G66660, AT1G66720, AT1G66830, AT1G66920, AT1G66930, AT1G66940, AT1G67000,
AT1G67020, AT1G67238, AT1G67400, AT1G67420, AT1G67520, AT1G67855, AT1G67856, AT1G67920, AT1G68260, AT1G68526, AT1G68568, AT1G68570, AT1G69470, AT1G69480, AT1G69572, AT1G69630, AT1G69710, AT1G69840, AT1G69860, AT1G69990, AT1G70030, AT1G70110, AT1G70120, AT1G70160, AT1G70250,
AT1G70280, AT1G70380, AT1G70390, AT1G70470, AT1G70480, AT1G70550, AT1G70630, AT1G70880, AT1G70960, AT1G71000, AT1G71280, AT1G71290, AT1G71910, AT1G71940, AT1G72120, AT1G72130, AT1G72290, AT1G72420, AT1G72510, AT1G72580, AT1G72590, AT1G72620, AT1G72690, AT1G72760, AT1G72780,
AT1G72790, AT1G72800, AT1G72880, AT1G73040, AT1G73320, AT1G73340, AT1G73450, AT1G73480, AT1G73602, AT1G73650, AT1G73710, AT1G73740, AT1G73750, AT1G73760, AT1G73770, AT1G73810, AT1G73850, AT1G73875, AT1G73950, AT1G73980, AT1G74360, AT1G74410, AT1G74440, AT1G74448, AT1G74450,
AT1G74610, AT1G74620, AT1G74820, AT1G74870, AT1G74875, AT1G74910, AT1G75000, AT1G75090, AT1G75140, AT1G75200, AT1G75280, AT1G75340, AT1G75550, AT1G75600, AT1G75720, AT1G75860, AT1G75870, AT1G76010, AT1G76020, AT1G76210, AT1G76220, AT1G76370, AT1G76780, AT1G76892, AT1G77150,
AT1G77220, AT1G77280, AT1G77480, AT1G77682, AT1G77730, AT1G77750, AT1G77890, AT1G77910, AT1G77930, AT1G77932, AT1G78110, AT1G78190, AT1G78210, AT1G78400, AT1G78420, AT1G78520, AT1G78720, AT1G78750, AT1G78820, AT1G78940, AT1G78990, AT1G79150, AT1G79160, AT1G79190, AT1G79390,
AT1G79470, AT1G79480, AT1G79620, AT1G79630, AT1G80120, AT1G80150, AT1G80170, AT1G80230, AT1G80245, AT1G80250, AT1G80320, AT1G80380, AT1G80470, AT2G01023, AT2G01330, AT2G01422, AT2G01480, AT2G01560, AT2G01580, AT2G01800, AT2G01920, AT2G02410, AT2G02570, AT2G02600, AT2G02660,
AT2G02720, AT2G02890, AT2G02900, AT2G02970, AT2G03140, AT2G03250, AT2G03460, AT2G03505, AT2G03565, AT2G03580, AT2G03610, AT2G03850, AT2G04066, AT2G04190, AT2G04480, AT2G04570, AT2G04790, AT2G05060, AT2G05294, AT2G05320, AT2G05330, AT2G05360, AT2G05410, AT2G05420, AT2G05430,
AT2G05600, AT2G06000, AT2G06020, AT2G06908, AT2G07213, AT2G07687, AT2G08986, AT2G09970, AT2G09990, AT2G10450, AT2G10940, AT2G11778, AT2G12290, AT2G12475, AT2G12646, AT2G12900, AT2G14070, AT2G14095, AT2G14110, AT2G14500, AT2G15128, AT2G15130, AT2G15300, AT2G15325, AT2G15345,
AT2G15640, AT2G15670, AT2G15690, AT2G15695, AT2G15780, AT2G16300, AT2G16450, AT2G16530, AT2G16890, AT2G16990, AT2G17010, AT2G17080, AT2G17660, AT2G17710, AT2G17740, AT2G17760, AT2G17845, AT2G18090, AT2G18193, AT2G18330, AT2G18360, AT2G18370, AT2G18720, AT2G18721, AT2G18860,
AT2G18876, AT2G18920, AT2G18930, AT2G18980, AT2G19000, AT2G19080, AT2G19260, AT2G19410, AT2G19630, AT2G19660, AT2G19750, AT2G19920, AT2G20360, AT2G20590, AT2G20670, AT2G20760, AT2G20805, AT2G20970, AT2G21110, AT2G21200, AT2G21210, AT2G21220, AT2G21380, AT2G21440, AT2G21480,
AT2G21510, AT2G21550, AT2G21630, AT2G21640, AT2G21760, AT2G21780, AT2G21920, AT2G21980, AT2G22220, AT2G22520, AT2G22530, AT2G22650, AT2G22660, AT2G22955, AT2G23060, AT2G23270, AT2G23390, AT2G23400, AT2G23650, AT2G23690, AT2G23790, AT2G23834, AT2G24130, AT2G24170, AT2G24240,
AT2G24255, AT2G24310, AT2G24340, AT2G24370, AT2G24380, AT2G24390, AT2G24410, AT2G24420, AT2G24440, AT2G24550, AT2G24650, AT2G24990, AT2G25330, AT2G25500, AT2G25510, AT2G25570, AT2G25735, AT2G25737, AT2G25970, AT2G26100, AT2G26240, AT2G26440, AT2G26470, AT2G26490, AT2G26520,
AT2G26850, AT2G27505, AT2G27520, AT2G27670, AT2G28270, AT2G28426, AT2G28710, AT2G28970, AT2G29020, AT2G29040, AT2G29220, AT2G29250, AT2G29300, AT2G29360, AT2G29370, AT2G29452, AT2G29520, AT2G29620, AT2G29670, AT2G29770, AT2G29780, AT2G29790, AT2G29800, AT2G29820, AT2G29860,
AT2G29870, AT2G29930, AT2G30180, AT2G30220, AT2G30505, AT2G30540, AT2G30550, AT2G30766, AT2G30830, AT2G30942, AT2G31335, AT2G31345, AT2G31410, AT2G31460, AT2G31550, AT2G31560, AT2G31710, AT2G31725, AT2G31800, AT2G31810, AT2G31862, AT2G31920, AT2G31930, AT2G31990, AT2G32050,
AT2G32130, AT2G32470, AT2G32500, AT2G32520, AT2G32600, AT2G32820, AT2G33051, AT2G33090, AT2G33200, AT2G33300, AT2G33710, AT2G33735, AT2G33796, AT2G33830, AT2G33855, AT2G34010, AT2G34030, AT2G34100, AT2G34170, AT2G34224, AT2G34355, AT2G34370, AT2G34380, AT2G34480, AT2G34540,
AT2G34820, AT2G34890, AT2G34985, AT2G35070, AT2G35080, AT2G35090, AT2G35215, AT2G35420, AT2G35430, AT2G35470, AT2G35480, AT2G35605, AT2G35730, AT2G35744, AT2G35747, AT2G35750, AT2G35795, AT2G35945, AT2G36030, AT2G36200, AT2G36370, AT2G36430, AT2G36510, AT2G36540, AT2G36570,
AT2G36600, AT2G36670, AT2G36770, AT2G36854, AT2G36920, AT2G37150, AT2G37160, AT2G37190, AT2G37195, AT2G37470, AT2G37585, AT2G37660, AT2G37670, AT2G37800, AT2G37870, AT2G38100, AT2G38150, AT2G38152, AT2G38350, AT2G38390, AT2G38410, AT2G38420, AT2G38580, AT2G38660, AT2G38790,
AT2G38823, AT2G38900, AT2G38920, AT2G39020, AT2G39320, AT2G39445, AT2G39600, AT2G39790, AT2G39855, AT2G39920, AT2G40050, AT2G40230, AT2G40450, AT2G41040, AT2G41150, AT2G41170, AT2G41178, AT2G41231, AT2G41250, AT2G41390, AT2G41415, AT2G41440, AT2G41445, AT2G41473, AT2G41475,
AT2G41550, AT2G41600, AT2G41610, AT2G41670, AT2G41770, AT2G41780, AT2G41800, AT2G42180, AT2G42190, AT2G42360, AT2G42370, AT2G42450, AT2G42470, AT2G42480, AT2G42485, AT2G42520, AT2G42560, AT2G42710, AT2G42750, AT2G42885, AT2G42910, AT2G43018, AT2G43030, AT2G43240, AT2G43250,
AT2G43261, AT2G43390, AT2G43700, AT2G43745, AT2G43880, AT2G43930, AT2G43960, AT2G44010, AT2G44090, AT2G44120, AT2G44200, AT2G44260, AT2G44280, AT2G44360, AT2G44390, AT2G44400, AT2G44410, AT2G44580, AT2G44925, AT2G44930, AT2G45040, AT2G45180, AT2G45315, AT2G45406, AT2G45520,
AT2G45590, AT2G45620, AT2G45720, AT2G45910, AT2G46100, AT2G46170, AT2G46308, AT2G46490, AT2G46600, AT2G46620, AT2G46735, AT2G46787, AT2G47010, AT2G47280, AT2G47560, AT2G47880, AT2G48080, AT3G01030, AT3G01190, AT3G01202, AT3G01322, AT3G01324, AT3G01430, AT3G01450, AT3G01472,
AT3G01513, AT3G01570, AT3G01572, AT3G01820, AT3G01830, AT3G01961, AT3G02100, AT3G02280, AT3G02330, AT3G02420, AT3G02430, AT3G02590, AT3G02650, AT3G02670, AT3G02860, AT3G02910, AT3G03000, AT3G03080, AT3G03240, AT3G03290, AT3G03320, AT3G03405, AT3G03460, AT3G03510, AT3G03670,
AT3G03680, AT3G03845, AT3G03847, AT3G03852, AT3G03880, AT3G03890, AT3G04150, AT3G04180, AT3G04181, AT3G04200, AT3G04250, AT3G04330, AT3G04350, AT3G04360, AT3G04590, AT3G04600, AT3G05060, AT3G05150, AT3G05160, AT3G05220, AT3G05260, AT3G05300, AT3G05327, AT3G05350, AT3G05390,
AT3G05400, AT3G05440, AT3G05741, AT3G05746, AT3G05858, AT3G05905, AT3G05950, AT3G06142, AT3G06220, AT3G06270, AT3G06460, AT3G06640, AT3G06780, AT3G06880, AT3G06890, AT3G07070, AT3G07115, AT3G07150, AT3G07200, AT3G07570, AT3G07730, AT3G07820, AT3G07830, AT3G08520, AT3G08670,
AT3G08740, AT3G08780, AT3G08790, AT3G08880, AT3G08920, AT3G09010, AT3G09110, AT3G09162, AT3G09320, AT3G09510, AT3G09540, AT3G09550, AT3G09850, AT3G09860, AT3G09870, AT3G09950, AT3G09960, AT3G10015, AT3G10320, AT3G10350, AT3G10430, AT3G10440, AT3G10580, AT3G10585, AT3G10590,
AT3G10680, AT3G10750, AT3G10760, AT3G10910, AT3G10912, AT3G10970, AT3G10974, AT3G10986, AT3G11150, AT3G11180, AT3G11280, AT3G11350, AT3G11380, AT3G11385, AT3G11405, AT3G11450, AT3G11560, AT3G11600, AT3G11640, AT3G11770, AT3G11780, AT3G11800, AT3G11930, AT3G12420, AT3G12440,
AT3G12502, AT3G12540, AT3G12640, AT3G12835, AT3G12850, AT3G12860, AT3G12950, AT3G13335, AT3G13340, AT3G13403, AT3G13404, AT3G13432, AT3G13433, AT3G13500, AT3G13600, AT3G13610, AT3G13672, AT3G13845, AT3G13898, AT3G14160, AT3G14200, AT3G14250, AT3G14470, AT3G14510, AT3G14830,
AT3G14855, AT3G15040, AT3G15140, AT3G15200, AT3G15290, AT3G15351, AT3G15356, AT3G15480, AT3G15490, AT3G15534, AT3G15536, AT3G15605, AT3G15690, AT3G15700, AT3G15770, AT3G15860, AT3G15909, AT3G15960, AT3G16160, AT3G16175, AT3G16200, AT3G16350, AT3G16510, AT3G16850, AT3G16851,
AT3G16930, AT3G16990, AT3G17530, AT3G17800, AT3G18120, AT3G18170, AT3G18180, AT3G18330, AT3G18500, AT3G18530, AT3G18570, AT3G18670, AT3G18680, AT3G18860, AT3G18957, AT3G18960, AT3G19085, AT3G19230, AT3G19235, AT3G19240, AT3G19274, AT3G19320, AT3G19330, AT3G19430, AT3G19480,
AT3G19500, AT3G19508, AT3G19530, AT3G19560, AT3G19610, AT3G19615, AT3G19790, AT3G20160, AT3G20200, AT3G20220, AT3G20280, AT3G20510, AT3G20555, AT3G20557, AT3G20690, AT3G20710, AT3G20720, AT3G20850, AT3G20966, AT3G20978, AT3G21080, AT3G21130, AT3G21210, AT3G21310, AT3G21338,
AT3G21570, AT3G21590, AT3G21660, AT3G21680, AT3G21781, AT3G21790, AT3G21980, AT3G22072, AT3G22121, AT3G22150, AT3G22270, AT3G22440, AT3G22520, AT3G22600, AT3G22620, AT3G22690, AT3G22723, AT3G22770, AT3G23060, AT3G23245, AT3G23255, AT3G23350, AT3G23420, AT3G23740, AT3G23930,
AT3G24210, AT3G24240, AT3G24250, AT3G24255, AT3G24260, AT3G24450, AT3G24517, AT3G24542, AT3G24570, AT3G24580, AT3G24612, AT3G24614, AT3G24615, AT3G24710, AT3G24750, AT3G25221, AT3G25430, AT3G25545, AT3G25550, AT3G25570, AT3G25572, AT3G25573, AT3G25590, AT3G25597, AT3G25840,
AT3G26010, AT3G26040, AT3G26100, AT3G26130, AT3G26140, AT3G26350, AT3G26440, AT3G26460, AT3G26490, AT3G26540, AT3G26580, AT3G26880, AT3G26890, AT3G26990, AT3G27025, AT3G27030, AT3G27050, AT3G27110, AT3G27210, AT3G27416, AT3G27420, AT3G27480, AT3G27510, AT3G27630, AT3G27640,
AT3G27680, AT3G27770, AT3G27860, AT3G27865, AT3G28270, AT3G28460, AT3G28510, AT3G28570, AT3G28590, AT3G28610, AT3G28790, AT3G28950, AT3G28956, AT3G29300, AT3G29305, AT3G29310, AT3G29340, AT3G30705, AT3G30805, AT3G32980, AT3G42050, AT3G42180, AT3G43250, AT3G43750, AT3G43850,
AT3G43910, AT3G43940, AT3G43950, AT3G44006, AT3G44100, AT3G44400, AT3G44510, AT3G44620, AT3G44755, AT3G44780, AT3G44810, AT3G45040, AT3G45220, AT3G45310, AT3G45320, AT3G45330, AT3G45390, AT3G45420, AT3G45510, AT3G45530, AT3G45540, AT3G45620, AT3G45670, AT3G45730, AT3G45740,
AT3G45760, AT3G45950, AT3G45955, AT3G45965, AT3G46050, AT3G46260, AT3G46370, AT3G46500, AT3G46630, AT3G46650, AT3G46658, AT3G46668, AT3G46690, AT3G46700, AT3G46720, AT3G46770, AT3G46800, AT3G46870, AT3G46890, AT3G46901, AT3G46920, AT3G46930, AT3G46990, AT3G47010, AT3G47020,
AT3G47180, AT3G47610, AT3G47660, AT3G47940, AT3G48020, AT3G48070, AT3G48180, AT3G48209, AT3G48210, AT3G48275, AT3G48390, AT3G48450, AT3G48550, AT3G48790, AT3G48860, AT3G48940, AT3G49051, AT3G49055, AT3G49140, AT3G49190, AT3G49220, AT3G49305, AT3G49307, AT3G49440, AT3G49610,
AT3G49725, AT3G49960, AT3G49970, AT3G50030, AT3G50210, AT3G50270, AT3G50290, AT3G50350, AT3G50400, AT3G50674, AT3G50695, AT3G50751, AT3G50780, AT3G50835, AT3G50910, AT3G50990, AT3G51090, AT3G51190, AT3G51265, AT3G51270, AT3G51320, AT3G51325, AT3G51360, AT3G51530, AT3G51540,
AT3G51660, AT3G51670, AT3G51730, AT3G51870, AT3G51980, AT3G51990, AT3G52260, AT3G52285, AT3G52320, AT3G52330, AT3G52345, AT3G52350, AT3G52460, AT3G52480, AT3G52550, AT3G52565, AT3G52570, AT3G52700, AT3G52760, AT3G52920, AT3G53040, AT3G53190, AT3G53294, AT3G53310, AT3G53320,
AT3G53365, AT3G53400, AT3G53402, AT3G53490, AT3G53550, AT3G53860, AT3G53930, AT3G53940, AT3G53980, AT3G54000, AT3G54100, AT3G54130, AT3G54190, AT3G54200, AT3G54240, AT3G54290, AT3G54410, AT3G54440, AT3G54450, AT3G54520, AT3G55190, AT3G55550, AT3G55790, AT3G55890, AT3G55920,
AT3G56050, AT3G56230, AT3G56250, AT3G56330, AT3G56350, AT3G56360, AT3G56410, AT3G56480, AT3G56510, AT3G56740, AT3G56760, AT3G56930, AT3G57000, AT3G57250, AT3G57370, AT3G57380, AT3G57460, AT3G57640, AT3G57680, AT3G57720, AT3G57790, AT3G57850, AT3G57950, AT3G57960, AT3G57970,
AT3G58020, AT3G58030, AT3G58210, AT3G58220, AT3G58250, AT3G58270, AT3G58340, AT3G58400, AT3G58420, AT3G58440, AT3G58450, AT3G58570, AT3G58820, AT3G58860, AT3G58877, AT3G59110, AT3G59170, AT3G59240, AT3G59620, AT3G59630, AT3G59640, AT3G59765, AT3G59840, AT3G59850, AT3G59950,
AT3G60050, AT3G60070, AT3G60075, AT3G60080, AT3G60090, AT3G60110, AT3G60328, AT3G60340, AT3G60410, AT3G60420, AT3G60440, AT3G60480, AT3G60490, AT3G60560, AT3G60670, AT3G60700, AT3G60710, AT3G60760, AT3G60770, AT3G60780, AT3G60960, AT3G61035, AT3G61198, AT3G61290, AT3G61300,
AT3G61389, AT3G61680, AT3G61720, AT3G61930, AT3G62190, AT3G62310, AT3G62400, AT3G62422, AT3G62590, AT3G62730, AT3G62735, AT3G62820, AT3G62850, AT3G63003, AT3G63006, AT3G63240, AT3G63270, AT3G63290, AT3G63320, AT3G63360, AT3G63380, AT3G63445, AT3G63480, AT4G00040, AT4G00170,
AT4G00200, AT4G00315, AT4G00525, AT4G00560, AT4G00600, AT4G00780, AT4G00893, AT4G01030, AT4G01130, AT4G01355, AT4G01400, AT4G01410, AT4G01535, AT4G01610, AT4G01640, AT4G01670, AT4G01760, AT4G01810, AT4G01935, AT4G01985, AT4G02000, AT4G02230, AT4G02420, AT4G02760, AT4G02870,
AT4G03010, AT4G03200, AT4G03285, AT4G03290, AT4G03370, AT4G03630, AT4G04404, AT4G04690, AT4G04730, AT4G04980, AT4G05240, AT4G05260, AT4G05265, AT4G05270, AT4G05310, AT4G05380, AT4G05430, AT4G05494, AT4G05497, AT4G05540, AT4G07670, AT4G08160, AT4G08210, AT4G08280, AT4G08360,
AT4G08450, AT4G08730, AT4G08740, AT4G08895, AT4G09100, AT4G09120, AT4G09130, AT4G09300, AT4G09440, AT4G09587, AT4G09690, AT4G09940, AT4G09970, AT4G10010, AT4G10080, AT4G10265, AT4G10270, AT4G10360, AT4G10410, AT4G10420, AT4G10430, AT4G10480, AT4G10507, AT4G10596, AT4G10820,
AT4G10955, AT4G11170, AT4G11175, AT4G11560, AT4G11570, AT4G11680, AT4G11690, AT4G11700, AT4G11770, AT4G11910, AT4G11970, AT4G11985, AT4G12065, AT4G12170, AT4G12190, AT4G12280, AT4G12380, AT4G12382, AT4G12410, AT4G12930, AT4G12940, AT4G12950, AT4G13100, AT4G13180, AT4G13190
